Adult-onset autosomal dominant leukodystrophy ORPHA:99027
Homo sapiens, Enrichr library Orphanet Augmented 2021

Set type: genes associated with a disease
Resource: http://www.orphadata.org/

Genes (101):
KIF20A, E2F2, MCM7, RRM2, DLGAP5, ORC1, MCM6, ZWINT, FANCD2, CDC25C, NUSAP1, CCNB2, RUMY2, RAD54L, FANCI, SPAG5, NCAPG2, EXO1, BUB1, FANCA, HJURP, PLK4, NUF2, FOXM1, RFWD3,
AURKB, UHRF1, CDT1, WDR76, CCNB1, KIF2C, CDC6, DDIAS, HMGB2, TROAP, TIMELESS, EZH2, KIFC1, CCNA2, ERCC6L, CDC7, HASPIN, HMMR, MCM3, MKI67, TPX2, CDCA7, FBXO5, KIF4A, TOP2A,
CDCA2, NCAPG, BORA, BLM, CENPA, KIF15, GTSE1, CENPH, MCM2, KIF11, CDCA8, POLA2, MELK, CKAP2L, BUB1B, TACC3, CDC20, CENPU, CDC45, NCAPD2, CDCA5, MCM5, TTK, TMPO, MTFR2,
DBF4, PLK1, MYBL2, RAD51AP1, DEPDC1B, CENPF, RACGAP1, DTL, LMNB1, CHAF1A, CLSPN, PRC1, NCAPH, SGO1, RCC1, SMC4, KNL1, ESPL1, NDC80, MCM10, ARHGAP11A, ASF1B, KIF23, CEP55, SKA3,
KIF18B
